Structure: medial longitudinal fasciculus
Species: Danio rerio
Database: Alliance of Genome Resources curated wild-type expression
Description: The medial longitudinal fasciculus (MLF) is a pair of crossed fiber tracts (group of axons), that begin with in the nucleus of the MLF and run ventral to the rhombencephalic ventricle, towards the caudal end of the medulla oblongata.  The dorsal portion of the MLF including the Mauthner axon continues into the spinal chord while the ventral portion of the MLF associates with other fiber systems in the funiculus ventralis prior to reaching the spinal chord.  Throughout the most of its rhombencephalic extent the MLF is intersected by the ventral rhombencephalic commissure.
Identifier: ZFA:0000543
Parent terms: is a brainstem and spinal white matter
Aspect: zebrafish anatomy

Genes expressed here (57):
- abhd12 (abhydrolase domain containing 12, lysophospholipase): (Adult, RNA in situ) PMID:27890673
- adcyap1a (adenylate cyclase activating polypeptide 1a): (Adult, immunohistochemistry) PMID:19235874
- angpt1 (angiopoietin 1): (Juvenile:Days 30-44, RNA in situ) PMID:26108626
- avpr1ab (arginine vasopressin receptor 1Ab): (Pharyngula:Prim-5, RNA in situ) PMID:23830982; (Hatching:Long-pec, RNA in situ) PMID:23830982
- cabp7a (calcium binding protein 7a): (Larval:Day 5, RNA in situ) PMID:23341937
- cadm1a (cell adhesion molecule 1a): (Hatching:Long-pec, RNA in situ) PMID:18095341
- cadm1b (cell adhesion molecule 1b): (Hatching:Long-pec, RNA in situ) PMID:18095341
- cadm2a (cell adhesion molecule 2a): (Hatching:Long-pec, immunohistochemistry) PMID:21456004; (Hatching:Long-pec, RNA in situ) PMID:18095341
- cadm2b (cell adhesion molecule 2b): (Hatching:Long-pec, RNA in situ) PMID:18095341
- cadm3 (cell adhesion molecule 3): (Hatching:Long-pec, RNA in situ) PMID:18095341
- cadm4 (cell adhesion molecule 4): (Hatching:Long-pec, RNA in situ) PMID:18095341
- celsr1b (cadherin EGF LAG seven-pass G-type receptor 1b): (Pharyngula:Prim-15, RNA in situ) PMID:35213071
- celsr3 (cadherin, EGF LAG seven-pass G-type receptor 3): (Pharyngula:Prim-15, RNA in situ) PMID:35213071
- cldnk (claudin k): (Larval:Day 5, immunohistochemistry) PMID:22020875
- cntn1a (contactin 1a): (Adult, RNA in situ) PMID:17425960
- creb1a (cAMP responsive element binding protein 1a): (Adult, immunohistochemistry) PMID:17531969
- csrp1a (cysteine and glycine rich protein 1a): (Adult, RNA in situ) PMID:22288476
- dlg1a (discs large MAGUK scaffold protein 1a): (Pharyngula:High-pec, immunohistochemistry) PMID:15660367; (Hatching:Pec-fin, immunohistochemistry) PMID:15660367
- dlg2 (discs large MAGUK scaffold protein 2): (Pharyngula:High-pec, immunohistochemistry) PMID:15660367; (Hatching:Pec-fin, immunohistochemistry) PMID:15660367
- dlg4b (discs large MAGUK scaffold protein 4b): (Pharyngula:High-pec, immunohistochemistry) PMID:15660367; (Hatching:Pec-fin, immunohistochemistry) PMID:15660367
- dpysl2b (dihydropyrimidinase like 2b): (Pharyngula:Prim-5, RNA in situ) PMID:15922676
- dpysl3 (dihydropyrimidinase like 3): (Pharyngula:Prim-5, RNA in situ) PMID:15922676
- dpysl4 (dihydropyrimidinase like 4): (Pharyngula:Prim-5, RNA in situ) PMID:15922676
- dpysl5a (dihydropyrimidinase like 5a): (Pharyngula:Prim-5, RNA in situ) PMID:15922676
- fignl1 (fidgetin like 1): (Segmentation:26+ somites, immunohistochemistry) PMID:29535193; (Pharyngula:Prim-5, immunohistochemistry) PMID:29535193
- ghsra (growth hormone secretagogue receptor a): (Adult, RNA in situ) PMID:20138234
- ghsrb (growth hormone secretagogue receptor b): (Adult, RNA in situ) PMID:20138234
- hoxa1a (homeobox A1a): (Pharyngula:Prim-5, RNA in situ) PMID:11493564; (Pharyngula:Prim-25, RNA in situ) PMID:11493564
- l1camb (L1 cell adhesion molecule, paralog b): (Segmentation:14-19 somites, RNA in situ) PMID:17804626; (Pharyngula:Prim-5, immunohistochemistry) PMID:17804626
- mbpa (myelin basic protein a): (Larval:Day 4, RNA in situ) PMID:24262764; (Larval:Day 5, immunohistochemistry) PMID:27890673
- mdga2a (MAM domain containing glycosylphosphatidylinositol anchor 2a): (Larval:Protruding-mouth, immunohistochemistry) PMID:25572423
- mir133b (microRNA 133b): (Adult, RNA in situ) PMID:21447094
- mpz (myelin protein zero): (Larval:Days 21-29, immunohistochemistry) PMID:21452240
- mtbl (metallothionein-B-like): (Adult, RNA in situ) PMID:26571427
- oprd1a (opioid receptor, delta 1a): (Hatching:Long-pec, RNA in situ) PMID:23226419
- oprd1b (opioid receptor, delta 1b): (Hatching:Long-pec, RNA in situ) PMID:23226419
- oprk1 (opioid receptor, kappa 1): (Adult, RNA in situ) PMID:16842913
- oprm1 (opioid receptor, mu 1): (Hatching:Long-pec, RNA in situ) PMID:23226419
- pcdh18b (protocadherin 18b): (Pharyngula:High-pec, RNA in situ) PMID:18415941
- pcdh1b (protocadherin 1b): (Larval:Day 4, RNA in situ) PMID:22001682
- pcdh7a (protocadherin 7a): (Larval:Day 4, RNA in situ) PMID:22001682
- pcdh7b (protocadherin 7b): (Larval:Day 4, RNA in situ) PMID:22001682
- prkcz (protein kinase C, zeta): (Larval:Days 7-13, western) PMID:17403595; (Hatching:Long-pec, immunohistochemistry) PMID:17403595; 1 more
- rpe65b (retinoid isomerohydrolase RPE65 b): (Adult, immunohistochemistry) PMID:21235714
- sema3aa (sema domain, immunoglobulin domain (Ig), short basic domain, secreted, (semaphorin) 3Aa): (Pharyngula:Prim-5, RNA in situ) PMID:10386838
- septin8a (septin 8a): (Adult, RNA in situ) PMID:28414113
- septin8b (septin 8b): (Adult, RNA in situ) PMID:28414113
- six3a (SIX homeobox 3a): (Pharyngula:Prim-5, RNA in situ) PMID:20533356; (Pharyngula:Prim-15, RNA in situ) PMID:20533356
- syn1 (synapsin I): (Larval:Protruding-mouth, RNA in situ) PMID:25239370
- tac1 (tachykinin precursor 1): (Pharyngula:High-pec, RNA in situ) PMID:23528978; (Pharyngula:Prim-25, RNA in situ) PMID:23528978; 2 more
- tacr1a (tachykinin receptor 1a): (Hatching:Long-pec, RNA in situ) PMID:23256992
- tacr1b (tachykinin receptor 1b): (Hatching:Long-pec, RNA in situ) PMID:23256992
- tanc2a (tetratricopeptide repeat, ankyrin repeat and coiled-coil containing 2a): (Pharyngula:Prim-15, RNA in situ) PMID:36534563
- tanc2b (tetratricopeptide repeat, ankyrin repeat and coiled-coil containing 2b): (Pharyngula:Prim-15, RNA in situ) PMID:36534563
- tbx18 (T-box transcription factor 18): (Pharyngula:Prim-5, RNA in situ) PMID:12175500
- ucn1 (urocortin 1): (Pharyngula:Prim-5, RNA in situ) PMID:20533356; (Pharyngula:Prim-15, RNA in situ) PMID:20533356; 2 more
- wdr81 (WD repeat domain 81): (Hatching:Long-pec, RNA in situ) PMID:27390838
